Gene set: PMC7005888-41598 2020 58845 MOESM2 ESM.xlsx-Hypoglycemia-INSR INSR
Species: Homo sapiens
Database: Enrichr library Rummagene kinases
Study: PMC7005888
Set type: gene sets mined from supplementary tables of open-access papers
Resource: https://rummagene.com/

Genes (550):
ABCC8, ABCC9, ABCD1, ABCG1, ACAA2, ACACB, ACAD9, ACADL, ACADM, ACADS, ACADSB, ACADVL, ACAT1, ACAT2, ACE, ACSS1, ADCYAP1, ADORA1, ADRA2A, ADRB2, AFP, AGL, AGRP, AIP, AIRE,
AKR1B1, AKT1, AKT2, ALB, ALDOA, ALDOB, ALDOC, ALLC, ALPG, ALPI, ALPL, ALPP, AMY1A, AMY1B, AMY1C, AMY2A, AMY2B, APC, APC2, AQP7, AQP7B, AQP7P3, ARX, ATIC, ATP7A,
ATP8A2, AUH, AVP, AVPR1B, AVPR2, AXIN1, BAG3, BCKDHA, BCKDHB, BCS1L, BRAF, BRCA2, CA1, CA5A, CACNA1C, CALCA, CASP3, CASP8, CCK, CD36, CDKAL1, CDKN1C, CDON, CEBPA, CEBPB,
CFAP92, CGA, CHGA, CHKB, CHRM3, CIITA, CISD2, CISH, COASY, COG2, COL1A1, CORT, CPE, CPT1A, CPT1C, CPT2, CR1, CR1L, CRAT, CRH, CRHR1, CRHR2, CRIPT, CRP, CSH1,
CSH2, CSHL1, CTLA4, CTNNB1, CYP11B1, CYP11B2, CYP21A1P, CYP21A2, CYP27B1, CYP2C18, CYP2C19, CYP2C9, DBH, DBT, DDC, DECR1, DERL2, DGAT2, DGUOK, DLD, DLL1, DMPK, DNA2, DNAH8, DNAJB9,
DOLK, DPP4, DPP8, DPP9, DTD2, EFHC2, EIF2AK3, EIF2S1, EIF4EBP1, ENPP1, ENTPD5, EPHA5, EPM2A, ERCC6, ETFA, ETFB, ETFDH, ETV6, F2, F3, FABP3, FABP4, FAH, FBP1, FBP2,
FCGR2A, FCGR2B, FCGR2C, FCRL3, FCRL5, FFAR1, FGF21, FGF23, FGFR1, FGFR2, FLAD1, FOCAD, FOS, FOXA1, FOXA2, FOXA3, FOXM1, FOXO1, FOXRED1, G6PC1, G6PD, GAD2, GAL, GALE, GALK1,
GALT, GAREM2, GAST, GBE1, GBP1, GBP2, GBP3, GCDH, GCG, GCGR, GCK, GCKR, GCSAM, GDNF, GFM1, GGA1, GGA2, GGA3, GGT1, GGT2P, GGT3P, GGTLC1, GGTLC2, GGTLC3, GH1,
GH2, GHDC, GHR, GHRH, GHRHR, GHRL, GHSR, GIP, GIPR, GJA1, GLP1R, GLS2, GLUD1, GLUD2, GNAS, GNRH1, GOT1, GOT2, GPC3, GPD2, GPR101, GPR119, GPR142, GPR161, GPR83,
GPX1, GPX4, GPX5, GRIP1, GRP, GYPA, GYPB, GYPC, GYPE, GYS1, GYS2, H6PD, HACL2, HADH, HADHA, HADHB, HAND2, HBA1, HBA2, HBB, HBD, HCRT, HDAC3, HELLS, HESX1,
HINT2, HK1, HLTF, HMGA1, HMGB1, HMGCL, HMGCR, HMGCS2, HNF1A, HNF1B, HNF4A, HRAS, HSD17B10, IAPP, ICAM1, IGF1, IGF1R, IGF2, IGF2BP2, IGF2R, IGFBP1, IGFBP2, IGFBP3, IGFBP6, IL1A,
IL1B, IL6, INHBA, INPPL1, INS, IRS1, IRS2, ITPRID1, JAK1, KCNB1, KCNH2, KCNJ11, KCNJ12, KCNJ18, KCNJ8, KCNQ1, KDM6A, KIF1B, KL, KLF15, LBR, LEP, LEPR, LHX3, LHX4,
LINC02210-CRHR1, LIPC, LMNA, LPL, LRBA, LRP1, LRPPRC, LRRC4C, MAPK8IP1, MAPK8IP2, MARK2, MARK3, MAX, MBD5, MBOAT4, MC2R, MC4R, MCCC1, MCCC2, MEA1, MEGF6, MEN1, MET, MGAT2, MLX,
MLYCD, MMD, MMUT, MPC1, MPI, MPV17, MRAP, MT-ND1, MT-ND2, MT-ND3, MT-ND4, MTHFR, MTNR1B, MTO1, MTOR, MUL1, MYO5B, NAB2, NDN, NDUFA1, NDUFA11, NDUFA13, NDUFAF1, NDUFAF2, NDUFAF3,
NDUFAF4, NDUFAF5, NDUFB3, NDUFB9, NDUFS1, NDUFS2, NDUFS3, NDUFS4, NDUFS6, NDUFS7, NDUFV1, NDUFV2, NEIL3, NEUROD1, NFE2L2, NGF, NNT, NOS2, NOTCH3, NPS, NPY, NR0B1, NR3C1, NR3C2, NRK,
NSD1, NTRK3, NTS, NUBPL, OGDH, OPRM1, OTC, OTX2, OXCT1, PANK1, PANK2, PAQR7, PAX4, PC, PCCA, PCCB, PCK1, PCK2, PCSK1, PCSK2, PDGFRL, PDK2, PDPK1, PDPK2P, PDX1,
PDZD9, PER1, PER2, PER3, PFKM, PGM1, PHIP, PHKA1, PHKA2, PHKB, PHKG2, PHOX2A, PIK3C2A, PIK3CA, PIK3R1, PITPNA, PKLR, PKM, PNMT, PNPO, POGZ, POLG, POMC, POU1F1, PPARA,
PPARD, PPARG, PPARGC1A, PPIG, PPP1R15B, PPP1R3A, PPP1R3F, PPP2R5D, PPY, PREPL, PRG4, PRKAG2, PRL, PROKR2, PROP1, PTEN, PTF1A, PTH, PTPN1, PTPN11, PTPN22, PYGB, PYGL, PYGM, PYY,
PYY3, RAPGEF4, REN, RET, RETN, RGS5, RICTOR, RNF125, RNPC3, RRAGA, SCG5, SCN4B, SCN5A, SDHB, SDHD, SERAC1, SERPINA6, SETD2, SFTPB, SFTPC, SIK3, SIRT6, SLC16A1, SLC16A7, SLC17A6,
SLC22A5, SLC25A13, SLC25A20, SLC2A1, SLC2A2, SLC30A3, SLC30A8, SLC37A3, SLC37A4, SLC3A1, SLC52A1, SLC52A2, SLC5A2, SLC8B1, SMARCB1, SMR3A, SMUG1, SNRPN, SNURF, SOCS7, SOD2, SOX2, SOX3, SPATA21, SREBF1,
SRSF3, SST, ST3GAL5, STAR, STAT6, STX8, SUCLG1, SUCO, SULT2A1, TAP1, TBX19, TCF7L2, TEAD2, TF, TG, TH, TIRAP, TLCD4, TMEM126B, TMEM127, TNF, TNKS, TP53, TPTE, TPTE2,
TRAF3, TRH, TRMT10A, TRMU, TSC2, TTC19, TUFM, TWIST2, TWNK, TXNIP, TXNRD2, UBR1, UCP2, UQCC3, UQCRB, UQCRC2, VHL, VIP, VIPR1, WFS1, WWOX, XPA, XRCC4, ZBTB20, ZDHHC23
